intellectual developmental disorder with abnormal behavior, microcephaly, and short stature
Rattus norvegicus, Alliance of Genome Resources disease annotations

An autosomal recessive intellectual developmental disorder that is characterized by abnormal behavior, microcephaly, and short stature and that has material basis in homozygous mutation in the PUS7 gene on chromosome 7q22.

Identifier: DOID:0081265
Synonyms: IDDABS; IDDBAS
Parent terms: is a autosomal recessive intellectual developmental disorder; is a microcephaly; is a Dwarfism
Evidence codes: IEA electronic annotation

Associated genes (1):
- Pus7 (pseudouridine synthase 7): implicated via orthology, IEA based on PUS7 (Hsa), Pus7 (Dme)
